# ZSCAN30 (zinc finger and SCAN domain containing 30)

Organism: Homo sapiens
Source: ChEA3 tissue library, adipose
Content: genes co-expressed with the factor in samples of this tissue

Co-expressed genes (300):
ODF2L, EFHC1, SPEF2, CCDC125, CCDC30, RBM28, CAPS2, INTU, ABCC9, REL, FGF13, AKR1B15, ZNF670-ZNF695, MDM4, MTRFR, ZNF519, SLFN12L, CYB5R4, C4BPB, CFLAR, HYKK, ZNF431, MYLK3, INO80C, ZNF493,
CYB5R5, WDPCP, GADL1, ATP10B, NOPCHAP1, CCDC122, KYNU, CFAP69, FAM47E, ZNF347, UNC80, GOLGB1, GALR1, GABPB2, HTRA4, EYS, RPAP2, AGO3, ZNF471, ZC3H11D, ZNF470, ZNF667, AC008072.1, FAM228B, LINC02898,
ZNF814, MPV17L, FAM241A, TCEANC2, OLA1P3, UBN2, ANKRD36BP2, TTC34, POTEC, ADGRF1, ALPK1, AL023806.1, TCAF2, FRK, TEX9, HELB, VPS13B, SPINK9, SFT2D2, SSBP2, RP11-169L17.3, SMAD2, HTN1, ACSM2A, RDH16,
ZNF587, ZNF264, ABI2, PRDM7, BAZ2B, RP11-455G16.1, ANKRD36B, ZNF585B, KCNV1, STK33, IYD, XRCC2, TRMT10B, BEST3, ZKSCAN3, PCM1, EPPIN, PGM5P2, EPB41L4A, TBC1D32, NPAP1, SHISA9, DRC8, HTN3, RP11-484L7.2,
NRDE2, ERVW-1, B4GALNT2, MAB21L3, KLRD1, WTIP, ALG11, ZNF429, ANXA13, KIAA2012, NEDD4, PDE6A, GLB1L3, KMT2A, POTEI, SACK1F, C12orf76, NHSL2, MYORG, ZNF280D, NBPF9, OR11A1, ASB3, PLEKHA5, ZFP14,
ACSM2B, RP11-124L9.2, CMSS1, CYP3A5, ATXN3, MIPOL1, SPTLC3, ZNF7, CDC20B, SHPRH, ARHGEF9, FSIP2, RNFT2, USF3, PDZD9, KPNA5, ZNF665, DENND2C, FBXO15, ZNF675, CTD-2311M21.2, TNFRSF9, ALOX12P2, SPDYE16, FBXL2,
WHAMMP3, PARP15, PEAK1, OPHN1, SLC35E3, RPS6KA5, UTRN, CFAP251, NPIPB4, NFX1, UGT1A1, ZNF208, TPH2, SCAI, RP11-536C10.3, CEACAM8, PATE4, ZNF713, FBXL20, SLC27A5, CASP10, BRD10, KAT6B, ST8SIA5, KMT2E,
AK9, PHF3, DPY19L2P2, ZNF791, BOD1L1, ATP9B, ZNF439, PHACTR4, RILPL2, MBD5, RP5-1000K24.2, OPRM1, PPP5D1P, TMEM212, HYPK, ZFP42, TJP1, C2orf81, RP11-526A4.1, NSRP1, CCL28, LPP, ZNF292, CTCFL, RASEF,
TAF8, AKAP9, LRRC57, SULT1B1, ZNF445, TAS2R4, GOSR1, MCF2L2, NCMAP, DMD, NOS1, RP11-386I23.1, NCBP3, CCDC144A, QTRT2, LPAL2, NSD3, PCBD2, ADAMTSL3, TFPI, GOLGA8R, OR7D2, SECISBP2, TMEM236, SGSM1,
TYW5, ASH1L, AFF1, CFAP97D1, CSPG4P12, EP400P1, TMPRSS11B, KIAA1328, KMT2C, FMO5, TSPAN19, TUT4, ZNF621, RP11-153M7.3, CHMP1B2P, ASB4, SLC6A20, DDHD1, STK3, UNC13C, DCDC1, DNAH7, MAPKAPK5, TMEM182, ASTN2,
RABGAP1L, C4orf36, LYST, ZNF620, CCDC171, SOX5, WNK1, LDHAL6CP, POU2AF1, BPTF, TPR, FAM227A, C12orf60, ATF7IP, RP11-646I6.3, EFCAB6, ZNF562, PRDM2, BDP1, CHP2, ZNF660, ZNF793, RP11-231P20.2, PHC3, STARD9,
CATSPER2, OR7E94P, BCAS3, RP11-44D5.1, ADAM32, SMARCA2, UTS2B, RP11-10O17.1, CYSLTR1, RUNX1T1, FTO, MAK, KANSL1, IQCF3, ANKRD20A19P, PCDHB13, CNOT4, SYNE2, XRN1, CEP112, RP1-76C18.1, L3MBTL1, ELK4, ZNF554, MYCBP2
